Organism: Mus musculus
Source: miEAA, GO Annotations indirect mature

microRNAs (38):
mmu-let-7b-5p, mmu-miR-106b-5p, mmu-miR-124-3p, mmu-miR-125b-2-3p, mmu-miR-129-5p, mmu-miR-138-5p, mmu-miR-139-3p, mmu-miR-146a-5p, mmu-miR-146b-5p, mmu-miR-149-5p, mmu-miR-150-5p, mmu-miR-15a-5p, mmu-miR-1894-3p, mmu-miR-194-5p, mmu-miR-1969, mmu-miR-200a-3p, mmu-miR-224-5p, mmu-miR-23a-3p, mmu-miR-23b-3p, mmu-miR-24-3p, mmu-miR-3082-5p, mmu-miR-329-3p, mmu-miR-344f-5p, mmu-miR-362-3p, mmu-miR-3967,
mmu-miR-3971, mmu-miR-455-3p, mmu-miR-466f-3p, mmu-miR-466i-3p, mmu-miR-466l-3p, mmu-miR-504-5p, mmu-miR-5121, mmu-miR-5122, mmu-miR-547-3p, mmu-miR-700-3p, mmu-miR-709, mmu-miR-743a-3p, mmu-miR-743b-3p

microRNA set: facial nerve structural organization (GO:0021612)
